arc post V
Caenorhabditis elegans, Alliance of Genome Resources curated wild-type expression

Embryonic cell of pedigree ABarapapapa, interface between pharynx and hypodermis, form anterior part of the buccal cavity.

Identifier: WBbt:0004567
Synonyms: ABarapapapa
Parent terms: is a posterior arcade cell; is a embryonic cell

Genes expressed here (1):
- pha-4 (Defective pharyngeal development protein 4): (Nematoda Life Stage, in situ reporter) PMID:31525188
